microRNA set: transcription regulator activator activity (GO:0140537)
Species: Mus musculus
Database: miEAA, GO Annotations indirect mature

microRNAs (69):
mmu-miR-466f-3p, mmu-miR-410-3p, mmu-miR-146a-3p, mmu-miR-7b-5p, mmu-miR-466m-3p, mmu-miR-466p-5p, mmu-miR-199a-5p, mmu-miR-181a-5p, mmu-miR-34a-5p, mmu-miR-204-5p, mmu-miR-297b-5p, mmu-miR-29b-3p, mmu-miR-34c-5p, mmu-miR-466e-5p, mmu-miR-195a-5p, mmu-miR-1187, mmu-miR-201-5p, mmu-miR-138-5p, mmu-miR-20b-5p, mmu-miR-146b-5p, mmu-miR-301b-3p, mmu-miR-380-3p, mmu-miR-34a-3p, mmu-miR-17-5p, mmu-miR-541-5p,
mmu-miR-217-5p, mmu-miR-17-3p, mmu-miR-30e-5p, mmu-miR-101a-3p, mmu-miR-23a-3p, mmu-miR-329-3p, mmu-miR-466a-5p, mmu-miR-344e-3p, mmu-miR-19b-3p, mmu-miR-3098-5p, mmu-miR-34b-5p, mmu-miR-696, mmu-miR-146a-5p, mmu-miR-24-3p, mmu-miR-340-5p, mmu-miR-324-3p, mmu-miR-200a-3p, mmu-miR-466i-3p, mmu-miR-297a-5p, mmu-miR-139-5p, mmu-miR-31-5p, mmu-miR-22-3p, mmu-miR-3473a, mmu-miR-5101, mmu-miR-129-5p,
mmu-miR-144-3p, mmu-miR-3087-3p, mmu-miR-466o-3p, mmu-miR-5099, mmu-miR-882, mmu-miR-344d-3p, mmu-miR-1198-5p, mmu-miR-150-5p, mmu-miR-511-3p, mmu-miR-106a-5p, mmu-miR-210-3p, mmu-miR-9-5p, mmu-miR-185-5p, mmu-miR-363-5p, mmu-miR-101b-3p, mmu-miR-297c-5p, mmu-miR-362-3p, mmu-miR-107-3p, mmu-miR-335-3p
